Organism: Homo sapiens
Source: Harmonizome dataset PANTHER Pathways
Set type: pathway
Association: protein-pathway associations from curated pathways
Measurement: association by literature curation

Genes (17):
ARHGEF1, CDK5, CRMP1, DPYSL2, DPYSL4, DPYSL5, FES, FYN, NRP1, PAK1, PLXNA1, PLXNB1, RAC1, RAC2, RHOA, SEMA3A, SEMA4D

Gene set: Axon guidance mediated by semaphorins
Link: http://www.pantherdb.org/pathway/pathDetail.do?clsAccession=P00007
